Organism: Mus musculus
Source: miEAA, NPInter mature

microRNAs (11):
mmu-miR-183-5p mmu-miR-186-5p mmu-miR-194-5p mmu-miR-204-5p mmu-miR-211-5p mmu-miR-3064-5p mmu-miR-384-3p mmu-miR-493-3p mmu-miR-7670-3p mmu-miR-7a-5p mmu-miR-7b-5p

microRNA set: NONMMUG006224
